Organism: Homo sapiens
Source: ChEA3 tissue library, other lower GI
Content: genes co-expressed with the factor in samples of this tissue

Co-expressed genes (300):
BNIP3P17, CTD-2623N2.3, DCAF17, SFPQ, FAM199X, TAS2R20, SLC25A40, GTF2A1, AC008914.1, FAM76B, ZNF726, TMEM123, AC007000.10, EFCAB7, POLI, ZBTB6, ZNF253, CHORDC1, ALG6, ZRANB2, IFT80, TTC14, BBS10, AP1S2, NXT2,
RP13-210D15.8, SLC25A36, MYSM1, RP3-468K18.6, TRAPPC6B, GPR180, MTX3, TRIM60P18, FGFR1OP2, BCLAF1, GTF2H2C_2, SYNCRIP, ZNF443, RAD23B, TRUB1, RP11-724O16.1, TIGD7, BNIP3P39, COPS2, RP11-517P14.7, ZNF770, NFYB, HNRNPH1, RP11-210N13.1, CTD-2561J22.2,
GOLT1B, AACSP1, FOXD4L5, STAM2, ZBTB26, RP11-258C19.4, TMEM263, RP11-611L7.2, EPM2AIP1, SRSF10, CGGBP1, PCNP, ZNF117, RP11-478C6.6, ZDHHC17, CATSPERE, YAP1, DCD, ETAA1, PCMTD1, CHIC1, CBFB, RP11-562I5.1, RANP4, TLCD4-RWDD3,
ZNF354C, ARL13A, THUMPD1, RP11-255H23.5, TIMM9P2, NHS, INTS2, ZFP2, UBE2FP3, CBR4, THOC1, B3GALNT1, ATG4C, IMPACT, ZNF92, PTGES3P2, PDIK1L, TRMT13, CCNJ, VPS26A, CTD-2062F14.2, GOLGA8J, RP11-397J20.1, UFM1, AC069282.6,
MIER1, RP11-678L1.1, RP3-382I10.7, TLK1, RBAK, TMTC3, NUDT21, VN1R83P, LRRC39, NOXRED1, CTD-2542C24.14, PRPF40A, BMI1, FMR1, ZBTB33, OSTCP1, TIA1, RP11-562I5.2, SMARCAD1, XPO1, LRRC70, PEX3, PAN3, TRAPPC13, CUL5,
INSL4, IPO7, PPM1L, PHF6, RP11-242D8.2, ZNF326, DSCC1, ZNF833P, SCOC, RP11-797H7.1, ERGIC2, ZNF670, RP1-7G5.5, MSTN, ELMOD2, FAR1, SPIN3, ALG10B, PURB, ZNF732, VN1R81P, ZNF107, GNPDA2, RP11-526D8.11, PPP4R2,
UBE2K, CALM2P2, SYCP2, RANBP6, CPNE3, USP1, FBXO11, TAF5, DPY19L2P1, FBXO28, C18orf54, ACTR2, SLC22A16, PARPBP, ZNF680, ZMYM5, GXYLT1, MANEA, CMTR2, PMP2, SPATA2P1, MBLAC2, GOPC, ZBED8, PTAR1,
SPCS3, RP11-326C3.16, ZNF24, YWHAZP4, UBA5, SERP1, SMIM17, BMS1P16, ZNF182, RP11-30L15.4, SLC35B3, CCDC82, RNF146, CARF, ZNF146, CASD1, RP11-110I1.5, ZNF878, BCAS2, RPE, CTAGE7P, CEP85L, TASOR, ZFP69, TMEM167A,
NDFIP1, FAM8A1, APPL1, SET, CTC-493P15.2, YIPF6, MTND5P28, POT1, SLC68A2P, RMI1, EMC2, PDE6C, DDX6, RBM26, RP11-814E24.3, LYPLA1, DCUN1D4, TMEM170B, MICU2, MIS12, SOCS4, ZBTB41, ORMDL1, GABPA, SEPTIN14,
ELOCP19, LYSMD3, IGIP, MSANTD3-TMEFF1, RPSAP72, BNIP3P26, PPP1CB, RP4-800G7.3, RRM2B, WDR5B, FNBP1L, PLEKHF2, RP11-488L18.4, UHMK1, RWDD4, RP3-408N23.4, BIVM, SNRPGP4, CD24, LONRF1, ZNF781, TAF1A, ZNF816-ZNF321P, MBTD1, RFXAP,
CTD-2331H12.5, DIMT1, CPSF6, SNRNP48, CYYR1, RBBP4, AC004383.3, SMC6, RCHY1, PCMTD2, PCDHB12, SRP9, FPGT, RP11-573M3.3, VN1R42P, PIGA, ZNF597, DPY19L2, UBE2E1, ZNF25, NEDD1, SUMO2P19, DCK, BNIP3P16, VAMP4,
TRNT1, RP11-390G14.1, LZTFL1, NHLRC3, AGL, ARFIP1, WDR35, RBM45, GASK1B, AC008746.5, RP11-586E1.1, SMIM13, RP11-382D8.3, ARL6, TUBE1, CARNMT1, RP11-458F8.1, GOLGA8CP, CYCSP34, EIF4EP1, TAS2R14, HAUS6, EIF3EP1, HNRNPA2B1, SCML2P2

Transcription factor: ZNF572 (zinc finger protein 572)
